IRX1 (iroquois homeobox 1)
Homo sapiens, ChEA3 tissue library, innate immunity

Content: genes co-expressed with the factor in samples of this tissue

Co-expressed genes (300):
IRX2, RCOR2, CTNND2, TUBB2B, TMEM132C, POU3F3, FGF11, ENO2, ZIC2, KIF21A, ZIC1, SLAIN1, PDE9A, PPFIA2, RAB6B, FEZ1, VANGL2, BNIP3, SCHIP1, NYAP1, GOLGA2P10, AGAP1, PDZRN3, SEPTIN3, CRMP1,
WNT3, NSG2, CNN3, WNT7A, LRP4, KCNQ2, KAZN, PRR36, FAM171A1, CACHD1, AUTS2, SNAP91, LMTK3, MORN4, STOX2, IGFBP2, STMN4, ARHGAP21, LYPD1, GNAO1, FNBP1L, PAX3, SOX9, MEX3A, FIBIN,
POU4F1, EFNB3, RFX4, DAB2IP, DDAH1, SDK1, MAP6, RBFOX1, ADGRB3, SOBP, CLIP3, NMNAT2, SYT13, TMEM35A, CALB2, CTNNA2, NREP, NEUROD6, NPAS3, EN1, DPYSL3, PFN2, ZNF536, LRIG1, ELMOD1,
DCLK2, JAM2, CRB2, NUDT11, MAPK10, MN1, DPYSL4, SOX2, GPM6B, NDRG4, SBK1, MAP9, KIF5A, CASK, HTATSF1, KIF3C, PDZD4, TUB, PAM, LDB2, PGAP4, CDH2, PCP4L1, RBFOX2, SOX11,
SLC35F1, TCAF1, CRISPLD1, PTPRD, SOX1, DPP10, KIAA1549L, NOVA1, TTC3, STMN2, KIAA0408, MAPT, POU3F2, SV2A, SORBS1, PPFIA4, RGS8, RGMB, PKIA, LRRC7, EPB41L4B, GNG2, DIRAS1, GRIA4, APLP1,
NOL4, SYT11, KIF1A, EBF2, TMEM178B, SEMA6A, KIF3A, DPYSL5, DLG5, ZNF853, GPM6A, ST8SIA2, NOVA2, GRIA2, PPP1R3C, PSD2, MAGI1, ARK2C, NTM, NRG3, MPP2, MAST1, MTSS2, GRIA1, GRIK5,
GDPD2, NCAN, HABP4, PTPRF, RUNX1T1, KLHDC8A, BRSK2, ATCAY, TRIM2, ARHGEF25, PAK3, NEO1, TAGLN3, TMEFF1, CD24, ATP1A3, KIF26B, DCX, B4GAT1, RAB3A, PCDHGB6, SNCAIP, SIX2, PJA1, AKAP6,
SALL2, MAGED4B, CCDC184, UBE2QL1, NCAM2, PHF21B, DZIP1, TRIB2, TRIM9, ELAVL4, CADPS, ADCYAP1, MEGF10, STK39, SCN3B, REEP1, KIF5C, EBF3, JPH4, DCLK1, GOLGA2P7, USP22, ABI2, SOX4, B4GALNT4,
ROBO1, ST8SIA1, NAP1L3, GRIA3, NFIA, B3GALNT1, SLC17A6, SGCB, DACH1, ZNF532, NADK2, ARFGEF3, RCN2, L1CAM, ZIC3, HSDL1, NRXN1, ADGRB2, RP3-403A15.5, DNER, CASTOR3P, PTN, DLG2, CHL1, CXADR,
NAPB, ANK2, ZNF711, PPP2R2B, MTURN, RP11-382A20.3, MCF2L, POU3F4, SHC3, CADM3, PAK5, CBX1, NXPH4, NRXN2, DLG3, ROBO2, WNK2, TFAP2B, KLC1, TMEM47, RAB3C, PNMA2, MAGED4, CDK5R1, LMX1B,
NUDT10, RCN1, CPE, PTPRN2, PCGF2, BOC, IL17RD, FIGN, ZNF521, MAGI3, TRIM67, HMGN1, CACNA2D1, GPC2, TOX3, SPTBN1, DISP3, TCEAL2, FLRT3, TSPAN5, PCDHB2, PARD3B, IGDCC4, KCNJ4, LRATD1,
ADCY5, NR2F2, ABCA3, BSN, PNMA8A, SYT1, CNTN1, MYH10, MBOAT2, ID4, ELAVL2, PALM, PODXL2, IGSF3, CSPG5, NLGN3, TCEAL4, ADCY1, OBSL1, APBA2, KIAA1549, TMEM178A, PEG3, ZIC4, NLGN4X
